GO term: G protein-coupled receptor signaling pathway
Species: Aspergillus nidulans FGSC A4
Database: Gene Ontology annotations
Description: The series of molecular signals initiated by a ligand binding to its receptor, in which the activated receptor promotes the exchange of GDP for GTP on the alpha-subunit of an associated heterotrimeric G-protein complex. The GTP-bound activated alpha-G-protein then dissociates from the beta- and gamma-subunits to further transmit the signal within the cell. The pathway begins with receptor-ligand interaction, and ends with regulation of a downstream cellular process. The pathway can start from the plasma membrane, Golgi or nuclear membrane.
Identifier: GO:0007186
Synonyms: G protein coupled receptor protein signaling pathway; G protein coupled receptor protein signalling pathway; G-protein coupled receptor protein signal transduction; G-protein coupled receptor protein signaling pathway; G-protein coupled receptor signalling pathway; G-protein-coupled receptor protein signalling pathway
Parent terms: is a signal transduction
Child terms with annotated genes: adenylate cyclase-modulating G protein-coupled receptor signaling pathway (10); Rho-activating G protein-coupled receptor signaling pathway (1)
Aspect: biological process
Evidence codes: IBA biological aspect of ancestor; IEA electronic annotation; IGI genetic interaction; IMP mutant phenotype

Genes annotated directly (5):
- sfaD (G protein subunit beta): involved in, IBA
- fadA: involved in, IEA | acts upstream of or within, IGI with AspGD:ASPL0000002124 PMID:8895563; IMP PMID:8895563
- ANIA_01661 (protein ricA): involved in, IBA
- rgsA (protein rgsA): acts upstream of or within, IGI with AspGD:ASPL0000062480 PMID:15228532
- gpgA (protein gpgA): involved in, IBA; IEA

Genes annotated directly: involved in, IEA (6):
- ANIA_03090 (guanine nucleotide-binding protein subunit alpha ganA)
- cpcB (guanine nucleotide-binding protein subunit beta)
- ganB
- gprC (protein gprC)
- preA (protein preA)
- preB (alpha-factor pheromone receptor STE2)

Further genes annotated to more specific terms (9):
ANIA_04717, ANIA_08262, ANIA_09199, capA, cyaA, gprD, pkaA, pkaR, rhoA
